Organism: Homo sapiens
Source: Enrichr library Rare Diseases AutoRIF Gene Lists
Set type: genes associated with a disease
Resource: https://amp.pharm.mssm.edu/geneshot/

Genes (150):
ABCD1 ABO ACD ACE ADO AFP AHR AMN ANG APC APOB APOE APP AQP4 ARC ASL BAD BAMBI BAX BCR BID BOK BRAF BRCA1 C2
C3 C5 C6 C7 CA1 CA2 CAD CARS1 CASP1 CASP3 CAST CBS CCL2 CCS CD14 CD28 CD34 CD4 CD44 CD68 CDA CDKN2A CEACAM5 CIC CLC
COIL CRP CXCR3 CYP1A1 DMD EFS EGF EGFR ERBB2 F2 FAS FAU FEV FGF2 FLT3 FOXP3 FRY GAL GAN GPI HBA1 HEBP1 HLA-A HLA-B HP
ICAM1 IHH IK IL10 IL13 IL18 IL6 IVD KCNN3 KCNN4 KIT KRAS KY LARS1 LAT LBP LOX LUM MAG MAK MAL MAPT MARCO MIP MKI67
MOK MPG MPI MTOR MYC NAPB NAV1 NFE2L2 NODAL NOS2 NPY NUCLEOLIN PALM PAM PES1 PKD2 PLXNC1 POLE POLK POMC PRKN PTEN PTH RAG2 REN
RHD RHO RUNX2 SCD SCT SELL SEMA7A SKI SOX9 STAT1 STAT3 TG TGFB1 TLE5 TLR2 TLR4 TNF TP53 TTPA TYR VDR VEGFA VEGFC VWF WT1

Set: Kohler disease
